GO term: oxidative demethylation
Species: Gallus gallus
Database: Gene Ontology annotations
Description: The process of removing one or more methyl groups from a molecule, involving the oxidation (i.e. electron loss) of one or more atoms in the substrate.
Identifier: GO:0070989
Parent terms: is a demethylation
Child terms with annotated genes: oxidative RNA demethylation (2)
Aspect: biological process
Evidence codes: IBA biological aspect of ancestor

Genes annotated directly (1):
- CYP3A5 (cytochrome P450 family 3 subfamily A member 5): involved in, IBA

Further genes annotated to more specific terms (2):
- JMJD6 (arginine demethylase and lysine hydroxylase)
- ALKBH1 (alkB homolog 1, histone H2A dioxygenase)
